# positive regulation of MHC class I biosynthetic process

Organism: Gallus gallus
Source: Gene Ontology annotations
Aspect: biological process
Evidence codes: IBA biological aspect of ancestor; IEA electronic annotation

Any process that activates or increases the frequency, rate or extent of the chemical reactions and pathways resulting in the formation of MHC class I.

Genes annotated directly (3):
- HSPH1 (heat shock protein family H (Hsp110) member 1): involved in, IEA
- NLRC5 (NLR family CARD domain containing 5): involved in, IEA
- CIITA (class II major histocompatibility complex transactivator): involved in, IBA

Identifier: GO:0045345
Synonyms: positive regulation of major histocompatibility complex class I biosynthesis; positive regulation of major histocompatibility complex class I biosynthetic process; positive regulation of MHC class I anabolism; positive regulation of MHC class I biosynthesis; positive regulation of MHC class I formation; positive regulation of MHC class I synthesis
Parent terms: is a positive regulation of macromolecule biosynthetic process; is a regulation of MHC class I biosynthetic process
Regulates: positively regulates MHC class I biosynthetic process
